PMC9528698-NIHMS1835045-supplement-Supp Table 59 3.Xlsx-Control TTN-Gene TTN
Homo sapiens, Enrichr library Rummagene kinases

Study: PMC9528698
Set type: gene sets mined from supplementary tables of open-access papers
Resource: https://rummagene.com/

Genes (12):
TNC KCNB2 JAG1 ITIH5 MEOX1 LRRC7 ADAMTSL1 SORCS1 THBS2 ZNF804B RELN PRRX1
